SP5 (Sp5 transcription factor)
Homo sapiens, ChEA3 tissue library, hematopoietic

Content: genes co-expressed with the factor in samples of this tissue

Co-expressed genes (300):
EVX1, SALL1, SP6, PODXL, PRTG, DIO3, SLCO2A1, SOX17, SHISA6, NKX1-2, LIN28A, CLDN6, FBN2, OR7E101P, SFRP2, KRT16P1, MYL7, RPRM, FTH1P2, KRT16P2, IRS4, KRT8, BAMBI, HAND1, TENM3,
KRT16P3, NTS, LRRN1, OR5H5P, APLNR, ARHGAP40, GJA1, LHX1, BMP4, ITLN2, MATN3, SPRY4, COL11A1, ZIC3, FLRT3, FREM2, ACTC1, COL4A6, CCKBR, KRT18, FTH1P15, TBXT, CST1, COL26A1, NES,
SYTL5, HAPLN1, PEG10, CDX2, ISM1, CST2, PITX2, MAGEB17, CFC1B, LIN28B, LYPD6, TEAD2, CFC1, CACNA2D2, GATA6, ALPK3, ANO4, GPR37, GPRC5B, SHISA3, GATA4, TRABD2B, CGNL1, NLGN4X, CNTNAP2,
VANGL2, ANKRD1, IGF2BP1, RP11-359E7.3, RCOR2, GLI3, RHOBTB3, SLC39A2, CALCR, TUBB2B, SLC7A8, CRIPTO, RP11-40A7.2, CST4, EFS, FSCN1, SIPA1L2, FBN3, FRAS1, MYO3A, HAS2, RSPO2, VSTM2B, MMP15, KB-1269D1.8,
CAMSAP3, MSX2, EMX1, WLS, AFDN, BMP2, ACE2, ATP12A, CDH2, KLHL4, COL5A2, LAMA1, FLT1, P3H2, PRR9, RAB15, KRT8P36, HCN4, LEFTY2, NCKAP1, ART5, COL18A1, GRID2, DAG1, DAB2IP,
GSTA2, FLNC, GRP, PWWP3B, HOXD11, ITGAV, SOX9, SERPINH1, RP11-402P6.9, SMAD6, PMP22, FBLN2, RP11-402P6.15, HEY2, OR8D2, VN1R28P, ACTRT2, RP13-77O11.12, MTND4LP20, AC093084.1, IGLJ5, OR7E105P, LARP7P4, KRTAP10-13P, RP11-753C18.8,
AP001425.14, MAP1B, GPC4, RP11-366M4.18, RP11-448K10.1, RBM24, ADAMTS12, KLK8, TEAD1, RPS28P1, OR5BN2P, KDR, ZIC2, RP11-710E1.1, FZD7, NRK, CDH11, COL4A1, CYP26A1, PCDHA12, CER1, NUAK1, GJA5, AMOTL2, FBXL7,
MCHR1, AP3B2, RBMXP2, NDUFB9P1, POU5F1P7, SEPTIN10, TNC, DSP, FGF19, LEFTY1, IGSF3, PCDH10, SCD, NXPH2, LINC02914, CDADC1, RP5-901A4.4, KITLG, E2F6P1, OR7E103P, PAX2, RSPO3, EPHX4, MDK, HSPB8,
CCDC140, ALG1L7P, RP11-41L14.1, TRAV36DV7, COL5A1, RP11-408E5.4, RBM22P13, RP11-338O1.3, FIGNL2, EPHA2, BMPER, ITPRID1, PCDHA11, ARHGEF16, TMPRSS15, OR52A1, SEMA6A, RP11-511B7.1, RARB, DLGAP2, ADORA1, RP11-123J14.1, SC5D, CEACAM16, RP11-268G12.2,
ZNF736P2Y, IP6K3, RP11-718B12.1, PRSS35, DISP3, ELOA3DP, TAC1, EPS8L2, FERMT2, DLG5, PDLIM1P1, EPHB4, OR52K2, LGR4, ADGRL2, SGCG, OLFM2, RP13-643D4.1, CLDN34, GSC, TSPY13P, RASSF10, FAM184A, EOMES, DGKK,
SYNDIG1, PTPRG, RP11-340C20.3, RCC2P1, OR2Y1, NAP1L1P1, CTD-2537I9.19, SRIP2, ZNF705A, ENTREP1, PALM3, PTPRU, SLC7A3, TFAP2C, IL17RD, ITGB1, TMEM88, TUBB2A, CETN1, FGF10, NRP2, AOX1, TFAP2A, ZNF423, FIBIN,
SMARCA1, SLC2A3, PCDH7, RP11-746P2.3, FBXO2, SP8, CRABP2, RPL21P50, PCDHGB7, LRIG3, CIBAR2, APLP1, ST6GALNAC3, RP11-402P6.13, CAP2, RP11-707M1.9, L1TD1, PRIMA1, SALL3, CD276, MYOCD, RP11-101E5.7, DAB1, SMTNL2, RP5-1155K23.4
